Organism: Drosophila melanogaster
Source: Gene Ontology annotations
Aspect: molecular function
Evidence codes: IC inferred by curator; IDA direct assay

Genes annotated directly (3):
- scaRNA:PsiU2-55 (small Cajal body-specific RNA : PsiU2-55): enables, IDA PMID:24149844
- snoRNA:Psi28S-1153 (ncRNA): enables, IC PMID:32080190
- scaRNA:PsiU1-6 (small Cajal body-specific RNA : PsiU1-6): enables, IDA PMID:24149844

GO term: rRNA pseudouridylation guide activity
Specifies the site of pseudouridylation in an rRNA molecule by base pairing with a short sequence around the target residue.
Identifier: GO:0030559
Parent terms: is a rRNA modification guide activity; is a RNA pseudouridylation guide activity
